# Sclerocystic Ovaries

Organism: Homo sapiens
Source: DisGeNET, curated associations
Class: Disease or Syndrome

Associated genes (144):
- ADARB1 (adenosine deaminase RNA specific B1): score 0.30; CTD; 1 papers
- ATF1 (activating transcription factor 1): score 0.30; CTD; 1 papers
- AZGP1 (alpha-2-glycoprotein 1, zinc-binding): score 0.30; CTD; 1 papers
- BAX (BCL2 associated X, apoptosis regulator): score 0.30; CTD; 1 papers
- BCL2 (BCL2 apoptosis regulator): score 0.30; CTD; 1 papers
- CAMK2D (calcium/calmodulin dependent protein kinase II delta): score 0.30; CTD; 1 papers
- RUNX3 (RUNX family transcription factor 3): score 0.30; CTD; 1 papers
- CCNB1 (cyclin B1): score 0.30; CTD; 1 papers
- CDC6 (cell division cycle 6): score 0.30; CTD; 1 papers
- CDH15 (cadherin 15): score 0.30; CTD; 1 papers
- CKS2 (CDC28 protein kinase regulatory subunit 2): score 0.30; CTD; 1 papers
- CLDN4 (claudin 4): score 0.30; CTD; 1 papers
- CYP19A1 (cytochrome P450 family 19 subfamily A member 1): score 0.30; CTD; 4 papers
- AKR1C1 (aldo-keto reductase family 1 member C1): score 0.30; CTD; 1 papers
- AKR1C2 (aldo-keto reductase family 1 member C2): score 0.30; CTD; 1 papers
- DLG4 (discs large MAGUK scaffold protein 4): score 0.30; CTD; 1 papers
- DMD (dystrophin): score 0.30; CTD; 1 papers
- ELAVL3 (ELAV like RNA binding protein 3): score 0.30; CTD; 1 papers
- FLT4 (fms related receptor tyrosine kinase 4): score 0.30; CTD; 1 papers
- FSHR (follicle stimulating hormone receptor): score 0.30; CTD; 1 papers
- FUT7 (fucosyltransferase 7): score 0.30; CTD; 1 papers
- GAB1 (GRB2 associated binding protein 1): score 0.30; CTD; 1 papers
- GDF9 (growth differentiation factor 9): score 0.30; CTD; 1 papers
- GNAS (GNAS complex locus): score 0.30; CTD; 1 papers
- GP1BB (glycoprotein Ib platelet subunit beta): score 0.30; CTD; 1 papers
- HELLS (helicase, lymphoid specific): score 0.30; CTD; 1 papers
- NRG1 (neuregulin 1): score 0.30; CTD; 1 papers
- HMMR (hyaluronan mediated motility receptor): score 0.30; CTD; 1 papers
- HSD3B1 (hydroxy-delta-5-steroid dehydrogenase, 3 beta- and steroid delta-isomerase 1): score 0.30; CTD; 1 papers
- HSD3B2 (hydroxy-delta-5-steroid dehydrogenase, 3 beta- and steroid delta-isomerase 2): score 0.30; CTD; 1 papers
- IGHG1 (immunoglobulin heavy constant gamma 1 (G1m marker)): score 0.30; CTD; 1 papers
- INS (insulin): score 0.30; CTD; 3 papers
- KRT3 (keratin 3): score 0.30; CTD; 1 papers
- LEP (leptin): score 0.30; CTD; 1 papers
- LHB (luteinizing hormone subunit beta): score 0.30; CTD; 2 papers
- LIF (LIF interleukin 6 family cytokine): score 0.30; CTD; 1 papers
- LIFR (LIF receptor subunit alpha): score 0.30; CTD; 1 papers
- LMNA (lamin A/C): score 0.30; CTD; 1 papers
- LTK (leukocyte receptor tyrosine kinase): score 0.30; CTD; 1 papers
- MAD2L1 (mitotic arrest deficient 2 like 1): score 0.30; CTD; 1 papers
- MTNR1B (melatonin receptor 1B): score 0.30; CTD; 1 papers
- MYBL1 (MYB proto-oncogene like 1): score 0.30; CTD; 1 papers
- TONSL (tonsoku like, DNA repair protein): score 0.30; CTD; 1 papers
- PDE3B (phosphodiesterase 3B): score 0.30; CTD; 1 papers
- PTAFR (platelet activating factor receptor): score 0.30; CTD; 1 papers
- PTGER3 (prostaglandin E receptor 3): score 0.30; CTD; 1 papers
- RAB2A (RAB2A, member RAS oncogene family): score 0.30; CTD; 1 papers
- RBP4 (retinol binding protein 4): score 0.30; CTD; 1 papers
- RP2 (RP2 activator of ARL3 GTPase): score 0.30; CTD; 1 papers
- RPL37A (ribosomal protein L37a): score 0.30; CTD; 1 papers
- RRM2 (ribonucleotide reductase regulatory subunit M2): score 0.30; CTD; 1 papers
- S100P (S100 calcium binding protein P): score 0.30; CTD; 1 papers
- SCNN1A (sodium channel epithelial 1 subunit alpha): score 0.30; CTD; 1 papers
- SCT (secretin): score 0.30; CTD; 1 papers
- SFTPC (surfactant protein C): score 0.30; CTD; 1 papers
- SOX15 (SRY-box transcription factor 15): score 0.30; CTD; 1 papers
- SRD5A1 (steroid 5 alpha-reductase 1): score 0.30; CTD; 2 papers
- STAR (steroidogenic acute regulatory protein): score 0.30; CTD; 1 papers
- TBX1 (T-box transcription factor 1): score 0.30; CTD; 1 papers
- TCF15 (transcription factor 15): score 0.30; CTD; 1 papers
- TFRC (transferrin receptor): score 0.30; CTD; 1 papers
- TMF1 (TATA element modulatory factor 1): score 0.30; CTD; 1 papers
- TOP2A (DNA topoisomerase II alpha): score 0.30; CTD; 1 papers
- TTK (TTK protein kinase): score 0.30; CTD; 1 papers
- UBE2H (ubiquitin conjugating enzyme E2 H): score 0.30; CTD; 1 papers
- ZNF205 (zinc finger protein 205): score 0.30; CTD; 1 papers
- TEAD2 (TEA domain transcription factor 2): score 0.30; CTD; 1 papers
- PDLIM4 (PDZ and LIM domain 4): score 0.30; CTD; 1 papers
- AKR1C3 (aldo-keto reductase family 1 member C3): score 0.30; CTD; 3 papers
- FGF18 (fibroblast growth factor 18): score 0.30; CTD; 1 papers
- CCNE2 (cyclin E2): score 0.30; CTD; 1 papers
- HACD1 (3-hydroxyacyl-CoA dehydratase 1): score 0.30; CTD; 1 papers
- ZMYM5 (zinc finger MYM-type containing 5): score 0.30; CTD; 1 papers
- BMP15 (bone morphogenetic protein 15): score 0.30; CTD; 1 papers
- ABCB6 (ATP binding cassette subfamily B member 6 (LAN blood group)): score 0.30; CTD; 1 papers
- TAB1 (TGF-beta activated kinase 1 (MAP3K7) binding protein 1): score 0.30; CTD; 1 papers
- SRSF10 (serine and arginine rich splicing factor 10): score 0.30; CTD; 1 papers
- ADAMTS7 (ADAM metallopeptidase with thrombospondin type 1 motif 7): score 0.30; CTD; 1 papers
- MAPRE3 (microtubule associated protein RP/EB family member 3): score 0.30; CTD; 1 papers
- TNRC6B (trinucleotide repeat containing adaptor 6B): score 0.30; CTD; 1 papers
- MAPK8IP3 (mitogen-activated protein kinase 8 interacting protein 3): score 0.30; CTD; 1 papers
- LSM5 (LSM5 homolog, U6 small nuclear RNA and mRNA degradation associated): score 0.30; CTD; 1 papers
- TMEFF2 (transmembrane protein with EGF like and two follistatin like domains 2): score 0.30; CTD; 1 papers
- PRKD2 (protein kinase D2): score 0.30; CTD; 1 papers
- RACGAP1 (Rac GTPase activating protein 1): score 0.30; CTD; 1 papers
- NOP53 (NOP53 ribosome biogenesis factor): score 0.30; CTD; 1 papers
- TNPO2 (transportin 2): score 0.30; CTD; 1 papers
- FOXP3 (forkhead box P3): score 0.30; CTD; 1 papers
- ISYNA1 (inositol-3-phosphate synthase 1): score 0.30; CTD; 1 papers
- BCL11A (BCL11 transcription factor A): score 0.30; CTD; 1 papers
- ERRFI1 (ERBB receptor feedback inhibitor 1): score 0.30; CTD; 1 papers
- ANLN (anillin, actin binding protein): score 0.30; CTD; 1 papers
- LPCAT2 (lysophosphatidylcholine acyltransferase 2): score 0.30; CTD; 1 papers
- CEP55 (centrosomal protein 55): score 0.30; CTD; 1 papers
- TRPV6 (transient receptor potential cation channel subfamily V member 6): score 0.30; CTD; 1 papers
- IQCC (IQ motif containing C): score 0.30; CTD; 1 papers
- CMTR2 (cap methyltransferase 2): score 0.30; CTD; 1 papers
- PBK (PDZ binding kinase): score 0.30; CTD; 1 papers
- EMSY (EMSY transcriptional repressor, BRCA2 interacting): score 0.30; CTD; 1 papers
- PNPLA2 (patatin like domain 2, triacylglycerol lipase): score 0.30; CTD; 1 papers
- PLEKHG5 (pleckstrin homology and RhoGEF domain containing G5): score 0.30; CTD; 1 papers
- REXO1 (RNA exonuclease 1 homolog): score 0.30; CTD; 1 papers
- ARHGAP23 (Rho GTPase activating protein 23): score 0.30; CTD; 1 papers
- SPTBN4 (spectrin beta, non-erythrocytic 4): score 0.30; CTD; 1 papers
- DDX54 (DEAD-box helicase 54): score 0.30; CTD; 1 papers
- SAP30L (SAP30 like): score 0.30; CTD; 1 papers
- MANEA (mannosidase endo-alpha): score 0.30; CTD; 1 papers
- MORN1 (MORN repeat containing 1): score 0.30; CTD; 1 papers
- BBOF1 (basal body orientation factor 1): score 0.30; CTD; 1 papers
- ZNF430 (zinc finger protein 430): score 0.30; CTD; 1 papers
- HOOK3 (hook microtubule tethering protein 3): score 0.30; CTD; 1 papers
- THAP3 (THAP domain containing 3): score 0.30; CTD; 1 papers
- CARMIL3 (capping protein regulator and myosin 1 linker 3): score 0.30; CTD; 1 papers
- RASL10B (RAS like family 10 member B): score 0.30; CTD; 1 papers
- FBXO44 (F-box protein 44): score 0.30; CTD; 1 papers
- CGB5 (chorionic gonadotropin subunit beta 5): score 0.30; CTD; 1 papers
- LARP4 (La ribonucleoprotein 4): score 0.30; CTD; 1 papers
- RHPN1 (rhophilin Rho GTPase binding protein 1): score 0.30; CTD; 1 papers
- CNTROB (centrobin, centriole duplication and spindle assembly protein): score 0.30; CTD; 1 papers
- JSRP1 (junctional sarcoplasmic reticulum protein 1): score 0.30; CTD; 1 papers
- DCBLD2 (discoidin, CUB and LCCL domain containing 2): score 0.30; CTD; 1 papers
- KICS2 (KICSTOR subunit 2): score 0.30; CTD; 1 papers
- IL34 (interleukin 34): score 0.30; CTD; 1 papers
- MGAT5B (alpha-1,6-mannosylglycoprotein 6-beta-N-acetylglucosaminyltransferase B): score 0.30; CTD; 1 papers
- DACT3 (dishevelled binding antagonist of beta catenin 3): score 0.30; CTD; 1 papers
- LRATD1 (LRAT domain containing 1): score 0.30; CTD; 1 papers
- LINC00475 (long independently transcribed non-coding RNA 475): score 0.30; CTD; 1 papers
- TTLL9 (tubulin tyrosine ligase like 9): score 0.30; CTD; 1 papers
- PWWP2B (PWWP domain containing 2B): score 0.30; CTD; 1 papers
- PTCRA (pre T cell antigen receptor alpha): score 0.30; CTD; 1 papers
- TMEM151A (transmembrane protein 151A): score 0.30; CTD; 1 papers
- NPB (neuropeptide B): score 0.30; CTD; 1 papers
- ARHGAP30 (Rho GTPase activating protein 30): score 0.30; CTD; 1 papers
- ASPM (assembly factor for spindle microtubules): score 0.30; CTD; 1 papers
- S100A7A (S100 calcium binding protein A7A): score 0.30; CTD; 1 papers
- ADGRD2 (adhesion G protein-coupled receptor D2): score 0.30; CTD; 1 papers
- NMNAT3 (nicotinamide nucleotide adenylyltransferase 3): score 0.30; CTD; 1 papers
- ZSWIM9 (zinc finger SWIM-type containing 9): score 0.30; CTD; 1 papers
- SPATA21 (spermatogenesis associated 21): score 0.30; CTD; 1 papers
- MALAT1 (metastasis associated lung adenocarcinoma transcript 1): score 0.30; CTD; 1 papers
- BLOC1S3 (biogenesis of lysosomal organelles complex 1 subunit 3): score 0.30; CTD; 1 papers
- CIMAP1B (ciliary microtubule associated protein 1B): score 0.30; CTD; 1 papers
- TMEM151B (transmembrane protein 151B): score 0.30; CTD; 1 papers
- DUX4L5 (double homeobox 4 like 5 (pseudogene)): score 0.30; CTD; 1 papers

UMLS: C1136382
